# SLC2A12

Organism: Homo sapiens
Source: miEAA, NPInter mature

microRNAs (28):
hsa-miR-101-3p, hsa-miR-1200, hsa-miR-122-3p, hsa-miR-1265, hsa-miR-130b-3p, hsa-miR-1322, hsa-miR-193a-3p, hsa-miR-193b-3p, hsa-miR-196a-3p, hsa-miR-196b-3p, hsa-miR-198, hsa-miR-25-3p, hsa-miR-3192-5p, hsa-miR-32-3p, hsa-miR-374a-3p, hsa-miR-377-3p, hsa-miR-4288, hsa-miR-4318, hsa-miR-4458, hsa-miR-4500, hsa-miR-486-3p, hsa-miR-499a-3p, hsa-miR-544b, hsa-miR-574-3p, hsa-miR-599,
hsa-miR-632, hsa-miR-658, hsa-miR-98-5p
